tamsulosin
Homo sapiens, Probes & Drugs

Targets (19):
- ADRA2B (adrenoceptor alpha 2B): biochemical pActivity 5.72
- HTR1D (5-hydroxytryptamine receptor 1D): biochemical pActivity 6.03
- OPRM1 (opioid receptor mu 1): biochemical pActivity 5.35
- HTR7 (5-hydroxytryptamine receptor 7): biochemical pActivity 7.08
- DRD3 (dopamine receptor D3): biochemical pActivity 9.02
- ADRA2A (adrenoceptor alpha 2A): biochemical pActivity 7.2; cellular pActivity 5.32
- ADRA1D (adrenoceptor alpha 1D): antagonist; biochemical pActivity 9.7; cellular pActivity 9.78
- HTR1B (5-hydroxytryptamine receptor 1B): biochemical pActivity 6.03
- HTR1F (5-hydroxytryptamine receptor 1F): biochemical pActivity 6.03
- ADRB1 (adrenoceptor beta 1): biochemical pActivity 5.6
- ADRA2C (adrenoceptor alpha 2C): biochemical pActivity 7.31
- ADRB2 (adrenoceptor beta 2): biochemical pActivity 5.66
- HTR1A (5-hydroxytryptamine receptor 1A): biochemical pActivity 9.1; cellular pActivity 7.7
- ADRA1B (adrenoceptor alpha 1B): inverse agonist, antagonist; biochemical pActivity 8.9; cellular pActivity 8.79
- KCNH2 (potassium voltage-gated channel subfamily H member 2): biochemical pActivity 5.16
- HTR2A (5-hydroxytryptamine receptor 2A): biochemical pActivity 4.84
- HTR2B (5-hydroxytryptamine receptor 2B): cellular pActivity 5.19
- DRD2 (dopamine receptor D2): biochemical pActivity 7.11
- ADRA1A (adrenoceptor alpha 1A): antagonist; biochemical pActivity 10.2; cellular pActivity 9.49
